Organism: Rattus norvegicus
Source: miEAA, GO Annotations indirect mature

microRNAs (1):
- rno-miR-31a-5p

microRNA set: trigeminal nerve development (GO:0021559)
